Organism: Homo sapiens
Source: Enrichr library Human Phenotype Ontology
Set type: genes associated with a phenotype
Resource: http://www.human-phenotype-ontology.org/

Genes (9):
HSPB1, LMNA, TCAP, HSPB8, PNPLA6, TPM3, TRPV4, FGD4, HSPB3

Gene list: Distal lower limb muscle weakness (HP:0009053)
